Organism: Pseudomonas aeruginosa PAO1
Source: Gene Ontology annotations
Aspect: molecular function
Evidence codes: IEA electronic annotation

Genes annotated directly: enables, IEA (6):
fusA1, lepA, typA, fusA2, PA4943, prfC

GO term: guanosine tetraphosphate binding
Binding to guanosine tetraphosphate (5'-ppGpp-3'), a guanosine bisphosphate having diphosphate groups at both the 3' and 5'-positions.
Identifier: GO:0097216
Synonyms: 5'-ppGpp-3' binding
Parent terms: is a guanyl ribonucleotide binding; is a anion binding
